# regulation by virus of viral protein levels in host cell

Organism: Arabidopsis thaliana
Source: Gene Ontology annotations
Aspect: biological process
Evidence codes: IMP mutant phenotype

Any virus-mediated process that modulates the levels of viral proteins in a cell.

Genes annotated directly (1):
- BTR1L (binding to TOMV RNA 1L (long form)): acts upstream of or within, IMP PMID:18762309

Further genes annotated to more specific terms (1):
RH8

Identifier: GO:0046719
Synonyms: regulation of viral protein levels
Parent terms: is a regulation of viral process; is a regulation of biological quality
Child terms with annotated genes: intracellular transport of viral protein in host cell (1)
